# temporal pole, left, superior aspect

Organism: Homo sapiens
Source: Harmonizome dataset Allen Brain Atlas Adult Human Brain Tissue Gene Expression Profiles
Set type: tissue
Association: gene-tissue associations by differential expression of gene across tissues
Measurement: gene expression by microarray

High expression (468):
DNAL4, SLC39A4, TIMM10, SRRD, KLK5, PGA3, SEMA4A, ARHGEF28, EXD1, AGBL1, UBL5, CORO1A, PSORS1C1, GPR160, IFT25, DNAJC2, MAPK3, SLC25A18, CLDN10, GPT2, TAF7L, NDUFC2, LINC02716, DLL3, MESP1,
IL34, TSPOAP1, ENO1, ASH2L, CDKN2D, RILPL2, EIPR1, GPNMB, CALHM2, NECAB2, SNRNP27, GSTM5, PID1, DTNBP1, VKORC1L1, DGKA, BHMT, LOC100129291, UCMA, DNAJC30, C2orf69, STIM1, COP1, DZIP1, MTCH1,
PSMG3-AS1, FLJ45248, SNAPC5, ARL9, SLBP, ATP5MC1, C2orf80, TRAPPC2L, M1AP, LINC02880, COPS8, RPL39L, ARL4A, DCDC2, DHX58, RAB34, FLJ12825, LYPD8, MRPL24, ADGRB3, COG1, CPNE6, TNNT1, SCARA5, FLJ40288,
SPC25, UBE2M, SLC29A4P1, TMSB10, DYDC2, CENPW, ARMC10P1, WNT10B, WNT7B, ARL10, ANXA8, C22orf39, LOC644563, PSMB3, PRPH2, PRODH, C11orf97, TUBB2A, BFSP1, PRKY, PRKAA2, OAF, RBBP7, PHPT1, C1QTNF9B,
PMVK, EIF4A1P6, RSPH9, VPS26C, GYPB, TMEM132A, GLP2R, SNUPN, STOX1, IDH2, IMMP2L, PRKCD, LOC389895, ATP2B4, LOC653513, CGREF1, THRA, CDK5, LAMTOR2, COA3, PTPRA, SEC61G, TSTD1, DNPH1, NAA10,
NOP10, STYK1, OTUB2, DIO2, CYP4F35P, LYRM1, MED16, DDX25, BEX2, SLC39A12, MTPN, NLRP3, C8G, TMEM59L, HTR1A, SNHG20, RLBP1, CHID1, ENDOU, OSR1, WDR54, MRPL14, DUSP13B, TMEM39B, CCT5,
AP2S1, MIF, OCM2, LIPH, LCMT1, DCSTAMP, FGL1, POLE4, EXOC3-AS1, CEP15, PRKAG1, NOL4, PTGER3, GPI, RIC8A, LINC00260, SSTR1, PLEKHA2, SAT1, BRMS1L, KCTD4, YPEL1, DDOST, TLCD1, MYO16,
C8orf44, NPTX2, VSIG4, BABAM2, SPC24, CAPSL, ARL16, UBE2MP1, NUDT2, TMEM130, PSMB7, LYZL4, TG, PNMT, PTHLH, KIRREL2, ZNF497, GNMT, ATP9B, EPB41L4B, MPHOSPH6, HOPX, TOM1L1, RPA2, RGL1,
NAXE, CHST1, FAM184A, ZFP64, ERLEC1P1, CANX, LYRM9, GYPE, LSM3, ARMC10, MAEL, CENPF, HSF2BP, BABAM1, ANAPC11, NOL4L, TIMM17B, PNCK, ACTG1, UBE2S, GTF3C6, ARL6IP4, CMSS1, SLA, IGSF22,
ZSWIM7, CCNH, GPRIN1, MEIS3, COPS4, GRP, CHCHD6, STOML1, ARL14EP, IL1B, SNRPD2P1, TWIST2, PTPRF, CFAP157, FOXRED2, GEMIN8P4, LOC100288911, SLC22A9, ETF1, THYN1, NPPA, PRDM16, ERI3, GNB2, LINC01140,
SELENBP1, PSMA5, ZNF449, NHP2, MAPKAPK5-AS1, NEDD4L, PSMC6, CHLSN, STK25, SPPL3, PSMG1, PRDM12, LOC644189, ATF7IP2, SAXO4, SPATA33, ZFYVE21, MAP2K1, FADS3, TEK, MEA1, FRRS1L, USP25, QTGAL, HPCAL4,
GSKIP, ADCK2, NPTXR, ANKRD20A11P, UFC1, AHRR, TEKT2, LOC644662, PGAM5, AKAP14, PRKDC, CXADR, MDP1, NOL9, SMKR1, SLC22A10, MED27, DDX28, SLC29A4, TMEM205, BYSL, SPATC1L, GALNT11, FEZ2, DDB1,
PEA15, LSM10, TMEM9, ADAMTS3, KLF10, TSPAN16, EMC8, CTU2, HSD11B1L, EIF4A1P4, SLC25A14, TUSC1, TP53I11, LOXL3, MT3, SEC63, PLB1, DCTD, HIF3A, PPP4R4, RNF5, TMEM200A, EBNA1BP2, EIF3C, C1QL2,
ADGRV1, SLCO1C1, ATP6V1H, BCR, TIPE1, FN3KRP, GRB2, LSM4, DCAF4, MEIG1, SFTPD, NLRC4, PYDC2, TMEM42, COPS6, MAGED1, MGC2889, XTBD1, RBSN, GRIN3A, DCTN3, KCNG1, DERL2, GAR1, SLC68A1,
TSR3, SGSM2, TOMM6, KLHDC8B, SYT17, CMTM1, LINC01116, GABRA3, MAGEH1, MAGEC3, PABIR3, DKK3, BRF2, ZNF436, WIZ, PMM1, TAMM41, NCAM2, LINC00937, DDX54, HTR3A, FXYD6, INHA, ERICH6, PLD3,
PLAC9, WDR13, ARPC3, MPI, NDUFAF1, PDZRN3, CFAP410, FAM228A, SORBS2, TCAP, COMMD9, CCDC196, TKFC, NDUFAF8, MRPS23, POC1A, CLBA1, PLAAT1, UBAP2, METTL6, GDAP1L1, METTL5, ARF1, NAA11, ERC2,
RGS14, DUSP28, IQCJ, DRAXIN, FAM238C, RPL31P11, TMEM107, SYTL2, ATP5PF, PSMD1, ZNF517, TSR2, GABRA2, GLRX5, PSMB5, TYW1, PRNP, GLDC, POLR3GL, SLX9P1, NUDT11, LOC729859, BORCS7, PIGB, PTGER4,
ASXL3, SLC16A2, ADGRG1, MRC1, CUL2, FAM25A, ARPC4, CHMP1B, PDGFC, DPCD, POTEM, ST6GALNAC6, MOB1B, SLC26A4, NTNG2, PSMD9, SLC26A4-AS1, PRPS1, ZNF541, DNAJC25-GNG10, EMID1, ASCL2, EDARADD, SERP1, TBC1D14,
AADAT, FARP1, ELFN2, EOLA1, MICOS10, RPS2, PPIH, FBLN2, LRRC57, MAPK8IP2, RAD1, SNAP47, SEMA3D, RIDA, MIR9-2HG, CA11, CNTN3, SEMA4F

Low expression (678):
GOLPH3, CTRL, KRTAP20-2, ZXDB, CIMAP1A, TAS2R19, TAP2, IGLL1, ZFHX2, CEP85L, TPP2, ZNF800, MIER3, GLYATL1, RCC2, ESR1, PRSS47P, CREBRF, MTRR, NPBWR2, ZNF840P, LEPROTL1, SRSF1, TBCEL, IL15RA,
ZNF230, ERICH4, ZNF252P, SETMAR, PIK3CA, GUSBP1, DOK3, PRSS22, ZNF791, C4orf33, CARINH, HCG9, FITM1, PAX7, SMAGP, TRPV5, GZMA, IRF1, LINC00997, ZC3H12D, VWA8, SPAG6, GRB7, GGT1, TAS2R50,
OR13C8, WDR75, CPXM2, DHX34, MEGF6, USP45, LTBP2, TAS2R31, ABCA4, TRMT10A, TRIM74, MYCBPAP, NFKBIZ, OR4F3, ANP32B, GBGT1, PRRX1, XYLT2, LY6S-AS1, GJA9, METTL4, TAS2R46, SLC4A9, TRIM16L, ZNF565,
C1GALT1C1, PAFAH1B2, CEP350, ZNF333, UPF2, PICSAR, PLA2R1, ELMOD2, TBX5, PPTC7, GFM1, CCDC185, CCT8L2, SLC36A3, FZD10, THADA, HLA-G, VCAN, BMP1, BLTP3A, STK26, SYT2, DNAJB13, TAS2R43, SLCO6A1,
SEMG1, SAMD11, FOXN1, GGT2P, PCSK9, COL6A2, OR2A14, CEP135, DQX1, ACTRT2, COL6A3, TMEM252, INS, PODN, ALG2, UBE4A, URI1, KRTAP22-1, ZKSCAN8, LOC728100, ALDH3B2, GIPC3, LOC100130100, OR8H2, FTSJ3,
ZAR1, KLHL21, DHH, HAND1, RBM22, ASB10, TAS2R9, CCNA2, LAMC2, KNG1, RWDD1, C6orf47, ZNF354C, JARID2, MID2, DENND2D, GAL3ST3, SHLD2, OTULIN, GTF2I, THAP10, KCNJ14, CELF5, SFTPB, ISM2,
TERT, LCK, CRHR2, PAGE1, NOP14, COL4A3, DBF4B, GPR146, FRG2C, VPS13C, GDF6, STPG2, CHD2, CCDC78, TSHB, C21orf58, ZNF621, LINC00921, GALNT12, BTN2A3P, PERM1, USP44, PNPLA5, ZNF271P, TJAP1,
NUP188, DCAF12, ZNF474, LOC400553, OR10P1, RASL12, TRIM42, SLC20A2, IDO1, FAM178B, MYRFL, LARP4, DDX18, IFNLR1, MIRLET7BHG, TAS2R41, PGR, FKBP4, ERMP1, CD8B, SPG11, TAF3, BEND6, OTUD7B, NBPF8,
ZSCAN23, ZNF383, ZNF860, SERPINA3, ENO4, NACC2, DKFZP434A062, ZNF146, MAS1L, ZNF615, ZNF100, GFRA4, AS3MT, SBSPON, ZNF81, SKA2, ABCB7, SIGMAR1, RRBP1, ZNF37A, SMG9, MICALL1, SOFU1, CFAP161, AMBN,
LEMD2, ABHD17B, ATP6V0A2, CD70, TMEM114, RPE, MTG1, KRTAP5-2, RNF168, NEXN, TAS2R45, GUSBP11, THAP9, TSGA13, SMA4, MCM3AP-AS1, KRTAP4-5, ENTPD7, PRSS56, RAB3GAP2, ZIC3, COLEC10, KLK12, KCNRG, SNX12,
AARD, ADORA2A, SDE2, SLC17A3, ZNF317, ALKAL1, UBE2DNL, GPR157, C1QTNF1, GML, MMP14, MAP2K7, GZMH, TMEM79, C7, CNNM2, CAGE1, ARK2N, DTX2, TAS2R30, ZBTB12, ZNF652, LMOD2, FBH1, LRRC49,
C11orf16, LMX1A, PRR34, CABP2, RASSF4, CCL17, MUL1, TBX21, ZCCHC8, SOAT2, PHYH, AP4E1, OR10A4, CD209, NUDT8, NCAPH, PNN, ADCY4, CLIC6, VSIG2, NDOR1, LOC401480, CD274, ELAPOR2, PMS2P5,
TTLL2, LINC00029, PATL1, TRIM35, DLL4, UPF3A, CCDC69, PCDHGB2, GNLY, LOC100134173, NCAPD2, RAD51, CEP104, H1-6, MINDY3, TSLIG2, CDK15, STAC3, SOX15, EPCIP-AS1, DDX31, DSE, MYBPC3, CCDC174, FCN1,
GHSR, FCRL2, CDK2, C16orf78, CATSPER4, ZNF41, SERPINB9, SPHK1, OPN1MW, ZNF558, ZNF485, NBPF10, TPM4, SETD7, NUTM2E, UPB1, GIN1, SORBS3, FAR1, SPIB, ANKEF1, NF1, PLA2G12B, MXD3, TDRD3,
KCNQ4, OR4A15, EQTN, RADIL, MECP2, HSBP1L1, PYROXD1, GPR150, SLC67A2, TTC39B, SCAF11, DACT2, ZNF620, NOD2, VEGFA, RPRD2, PTPRCAP, NAIP, INTS4P1, ELMO3, EPPK1, GRM4, KLK15, PRR22, ZNF570,
FAN1, ZNF555, PRTG, F2RL3, CTSZ, ZMYM4, TAF5L, EOLA1-DT, WHRN, GH2, NBPF3, C11orf21, IFNA16, MROH5, PAPOLA, ZNF792, PCDHGB4, TRPC3, KDM2A, SPOUT1, CLDN19, LRIT1, PPY, ZNF468, CUL5,
SLC16A4, OR52N4, ARHGAP27, OR11H4, TPSG1, SHISA3, OR4N2, MROH6, IZUMO1R, IAPP, LRRC45, GGT3P, KRTDAP, ASTN2, TFCP2L1, TCAIM, TANK, CAVIN1, GYG1, HELZ, CDA, ITPRIPL1, ZNF182, SOX7, NCCRP1,
KCNJ15, ITGB1, STAG1, ATP1A1-AS1, ASPN, SLC13A4, XIST, SHOX, VSIG10L, FOXE3, RXFP3, RBM28, SANBR, OR52W1, RPL3L, USP30-AS1, OR5T3, TM6SF2, DND1P2, OPN1LW, HNF1A, DYNLT5, TTC12, ZNF260, MAJIN,
DPRX, TRPT1, IREB2, TAS2R39, RBBP4P1, SUPT20H, RCC1, FFAR1, WDR20, FLT4, SLC19A2, CCDC17, WWP1, LINC01588, PLA2G2C, MOGAT2, SLC13A2, F7, METTL2A, SH2D6, AQP10, KIF4A, MRPS5, MBD2, TGFA,
TTC24, FITM2, FREY1, PHF8, WNK4, QNG1, NLRP1, TAF12, KCNK9, SNHG14, ZIC1, RPH3AL, CCDC80, SPACA6, TAF1, RFPL4A, HAPSTR1, TMEM255B, IL32, CLEC12A, RAG1, SKAP1, RCOR3, RELT, MGC27345,
KCNH6, GNRH1, HOMEZ, NUDT13, C11orf52, FOXA3, ZAP70, COLEC12, LINC00315, FAM180A, SPACDR, HCN3, FAM222B, ZNF341, MTFR1, ATXN1L, LOC100131582, APOL5, LMAN1, RLN3, PGBDF, RCCD1, KRT15, MIR1-1HG, BGN,
TUT7, ANGPT4, CCDC66, OR52E8, WASHC2C, HEATR1, TRPM5, DKFZP434F142, ANGPTL2, SHH, PDZK1, DHFR, ARHGAP27P1, S100A6, AMDHD1, TMEM273, CLEC4M, NDUFS7, SSTR4, CLEC2B, CHST12, IKBKB, OCLM, SCNN1B, MISP,
TUBD1, NOS3, HSPA4L, C22orf15, NUP35, BHLHA15, DEFB135, UGT2B17, SPAG4, LITATS1, NTMT2, TUBE1, MEIS3P1, HOXD1, RALGAPA1, KRTAP12-4, CD44, METTL18, ITIH6, PROSER2, SMAD6, ASAP2, USF2, TRIM25, ABL1,
KLF12, ANKRD18A, MGC34800, CLDN9, TGFBR1, KISS1, OR5C1, ARHGAP11B, UST, HOXB2, IQCF2, UTP20, OR51S1, COL4A4, NUCLEOLIN, PRSS42P, GIPR, NFATC1, NONO, CISH, PPP1R12B, SLC29A2, RMI1, ZIC4, LOC644135,
DNAJC27, XKR8, CS, HPX-2, GTPBP10, PAPPA, OR2T12, MMP11, UBXN2A, PTGES2-DT, LPO, ZNF30, NCK1, C20orf181, LINC00467, PCDHGB1, FAM222A-AS1, CYB5R5, MTNR1A, SLC5A5, SLC16A1, EBF1, P2RY8, ZNF683, LOC90246,
OR1D2, CD3E, FBXL4, GALNT3, ZNF155, ESRRG, G0S2, RETN, SOCS3, HSPB2, KRT3, ZCCHC10, IFNA1, STAT5B, OXSR1, PPP1R27, CDC42BPA, CFB, YIF1B, MXRA8, SLC10A7, CDK5RAP2, TUG1, IRX1, MAP1LC3B,
C9orf72, EIF3B, OR2H2, OR10G8, SLC38A1, TRDMT1, GPR20, MYBL2, MUC1, IL17RE, SKP2, RBMS1, F2R, C20orf204, LINC00652, SERTAD4-AS1, TVP23C, CHN2, NPY4R, PRR21, KANK4, ZNF334, ALDH1A3, LOC284648, TH,
RTL9, CCDC134, PPCDC
